potassium ion leak channel activity (GO:0022841)
Rattus norvegicus, miEAA, GO Annotations indirect mature

microRNAs (2):
rno-miR-187-3p rno-miR-133a-3p
